Organism: Dictyostelium discoideum
Source: Gene Ontology annotations
Aspect: molecular function
Evidence codes: IBA biological aspect of ancestor; IDA direct assay; IEA electronic annotation; ISS sequence or structural similarity

Genes annotated directly (5):
- cpiA (cystatin A1): enables, IDA PMID:15255188; IEA; IBA
- cpiB (cystatin A2): enables, IDA PMID:15255188; IEA; IBA
- cpiC (cystatin A3): enables, IEA; IBA; ISS PMID:15255188
- DDB_G0284479 (hypothetical protein): enables, IEA
- DDB_G0284549 (rare lipoprotein A domain-containing protein): enables, IEA

GO term: cysteine-type endopeptidase inhibitor activity
Binds to and stops, prevents or reduces the activity of a cysteine-type endopeptidase.
Identifier: GO:0004869
Parent terms: is a endopeptidase inhibitor activity
